Ganglioside GD1b (d18:1/22:0)
Homo sapiens, Harmonizome dataset HMDB Metabolites of Enzymes

Link: http://www.hmdb.ca/metabolites/HMDB11829
Set type: metabolite
Association: protein-metabolite associations by manual literature curation
Measurement: association by literature curation

Genes (39):
- CPTP (ceramide-1-phosphate transfer protein)
- PIGO (phosphatidylinositol glycan anchor biosynthesis class O)
- PIGS (phosphatidylinositol glycan anchor biosynthesis class S)
- PIGK (phosphatidylinositol glycan anchor biosynthesis class K)
- PIGN (phosphatidylinositol glycan anchor biosynthesis class N)
- PIGT (phosphatidylinositol glycan anchor biosynthesis class T)
- CD1B (CD1b molecule)
- CD1D (CD1d molecule)
- NPC2 (NPC intracellular cholesterol transporter 2)
- PIGL (phosphatidylinositol glycan anchor biosynthesis class L)
- B3GNT5 (UDP-GlcNAc:betaGal beta-1,3-N-acetylglucosaminyltransferase 5)
- PIGP (phosphatidylinositol glycan anchor biosynthesis class P)
- PLEKHA8P1 (pleckstrin homology domain containing A8 pseudogene 1)
- LBP (lipopolysaccharide binding protein)
- PIGM (phosphatidylinositol glycan anchor biosynthesis class M)
- PIGX (phosphatidylinositol glycan anchor biosynthesis class X)
- PIGW (phosphatidylinositol glycan anchor biosynthesis class W)
- CD1A (CD1a molecule)
- PIGF (phosphatidylinositol glycan anchor biosynthesis class F)
- B3GALT5 (beta-1,3-galactosyltransferase 5)
- PIGZ (phosphatidylinositol glycan anchor biosynthesis class Z (Gwada blood group))
- PIGG (phosphatidylinositol glycan anchor biosynthesis class G (EMM blood group))
- PIGU (phosphatidylinositol glycan anchor biosynthesis class U)
- PIGA (phosphatidylinositol glycan anchor biosynthesis class A)
- GLTP (glycolipid transfer protein)
- CD1C (CD1c molecule)
- GM2A (ganglioside GM2 activator)
- GBA2 (glucosylceramidase beta 2)
- PLEKHA8 (pleckstrin homology domain containing A8)
- PIGH (phosphatidylinositol glycan anchor biosynthesis class H)
- PIGB (phosphatidylinositol glycan anchor biosynthesis class B)
- PIGY (phosphatidylinositol glycan anchor biosynthesis class Y)
- PIGV (phosphatidylinositol glycan anchor biosynthesis class V)
- PIGC (phosphatidylinositol glycan anchor biosynthesis class C)
- PIGQ (phosphatidylinositol glycan anchor biosynthesis class Q)
- GLTPD2 (glycolipid transfer protein domain containing 2)
- CD1E (CD1e molecule)
- GBGT1 (globoside alpha-1,3-N-acetylgalactosaminyltransferase 1 (FORS blood group))
- GPAA1 (glycosylphosphatidylinositol anchor attachment 1)
